Gene set: MP:0013279 increased fasted circulating glucose level
Species: Mus musculus
Database: Enrichr library MGI Mammalian Phenotype 2017
Set type: genes associated with a phenotype

Genes (66):
Atp5mg Ncoa5 Alg10 Col18a1 Nagk Bach1 Wdr36 Aldh1b1 Dynlrb2 Macrod2 Kntc1 Baiap2l1 Mcu Cyp17a1 Cdc34 Sirpa Gna11 Ivd C1qtnf5 Dnajb7 Fancl Sptssb Rnf183 Atp5mc2 Tspan18
Cinp Trim37 Agpat4 Nrcam Ap3s1 Zgpat Nrsn1 Lbp Cpe Tsg101 Adora2b Prpf31 Dhx30 Loxl1 H1f10 Cyb561a3 Avpi1 Cox7c Daam1 Gimap6 Dnajc5g Med11 Evl Bhlhe40 Bbs5
Mfap2 Tardbp Ccdc120 Rcc2 Cenpe Ppp6c Kcnh3 Rilpl1 Alx3 Aspa Efna5 Nol8 Dnase1l2 Btg2 Prdx3 Abca7
